abnormal pulmonary alveolar duct morphology
Mus musculus (genes given as human orthologs), Harmonizome dataset MPO Gene-Phenotype Associations

any structural anomaly of the respiratory conducting tubes distal to the respiratory bronchiole that lead to the alveolar sacs and the alveoli (Mammalian Phenotype Ontology, MP_0002271)

Link: http://www.informatics.jax.org/searches/Phat.cgi?id=MP:0002271
Set type: phenotype
Association: gene-phenotype associations from phenotyping studies of knockout mice
Measurement: association by various assays depending on phenotype

Genes (12):
ATP7A, CUX1, CYP1A2, FBN1, FUT8, HHIP, KL, MMP14, PRDX6, RAB38, RARB, TLR4
